Organism: Mus musculus
Source: miEAA, GO Annotations indirect mature

microRNAs (47):
mmu-miR-466o-3p, mmu-miR-3064-5p, mmu-miR-150-5p, mmu-miR-105, mmu-miR-302d-3p, mmu-miR-7b-5p, mmu-miR-3087-3p, mmu-miR-1896, mmu-miR-3106-5p, mmu-miR-295-3p, mmu-miR-3470b, mmu-miR-1194, mmu-miR-30c-5p, mmu-miR-713, mmu-let-7b-5p, mmu-miR-291a-5p, mmu-miR-653-5p, mmu-miR-384-5p, mmu-miR-129-2-3p, mmu-miR-301b-3p, mmu-miR-329-3p, mmu-miR-466m-3p, mmu-miR-294-3p, mmu-miR-302b-3p, mmu-miR-546,
mmu-miR-19b-3p, mmu-miR-291b-5p, mmu-miR-5101, mmu-miR-129-1-3p, mmu-miR-30a-5p, mmu-miR-362-3p, mmu-miR-466i-3p, mmu-miR-466f-3p, mmu-miR-3085-3p, mmu-miR-30d-5p, mmu-miR-669f-3p, mmu-miR-5127, mmu-miR-30b-5p, mmu-miR-291a-3p, mmu-miR-3110-5p, mmu-miR-5125, mmu-miR-467f, mmu-miR-3572-3p, mmu-miR-24-3p, mmu-miR-30e-5p, mmu-miR-3471, mmu-miR-302a-3p

microRNA set: negative regulation of serotonin secretion (GO:0014063)
